Set: creb3l2
Organism: Homo sapiens
Source: Harmonizome dataset GeneRIF Biological Term Annotations
Set type: biological term
Association: gene-biological term associations from literature-supported statements describing functions of genes
Measurement: association by literature curation
cAMP responsive element binding protein 3-like 2. This gene encodes a member of the oasis bZIP transcription factor family. Members of this family can dimerize but form homodimers only. The encoded protein is a transcriptional activator. Translocations between this gene on chromosome 7 and the gene fused in sarcoma on chromosome 16 can be found in some tumors. Multiple transcript variants encoding different isoforms have been found for this gene. [provided by RefSeq, Dec 2011] (NCBI Entrez Gene Database, 64764)

Genes (3):
CREB3L2, EWSR1, CREB3L1
